Organism: Gallus gallus
Source: Gene Ontology annotations
Aspect: biological process
Evidence codes: IBA biological aspect of ancestor; IEA electronic annotation

Genes annotated directly: involved in, IEA (12):
- CRHR1 (corticotropin releasing hormone receptor 1)
- SLIT3 (slit guidance ligand 3)
- SLIT2 (slit guidance ligand 2)
- ADRA2A (adrenoceptor alpha 2A)
- SOCS2 (suppressor of cytokine signaling 2)
- GHSR (growth hormone secretagogue receptor)
- CACNA1H (calcium voltage-gated channel subunit alpha1 H)
- GHR (growth hormone receptor)
- PPARG (peroxisome proliferator-activated receptor gamma)
- MLNR (motilin receptor)
- INPP5K (inositol polyphosphate-5-phosphatase K)
- STAT3 (signal transducer and activator of transcription 3)

Genes annotated directly: involved in, IBA (16):
AVPR1B, AVPR2C, GALR1, GNRHR, GPR19, GPR22, LOC100859173, NCOA2, NCOA3, NPFFR1, NPFFR2, OXTR, PROKR1, QRFPR, RAMP3, RBM44

Further genes annotated to more specific terms (221):
IGF1, CYP27C1, PRKCI, YWHAH, KAT2B, LEPR, SSTR5, AGTRAP, PDE3A, AHCYL1, IGF1R, GCGR, JAK3, PRKAR1A, SIRT1, A0A8V0ZGA5, PCSK9, ESRRB, A0A8V0ZYL9, INSIG1, SHC1, LATS2, INSRR, NKX3-1, APC,
TRIP4, CTSB, RXFP1, LOC419080, PPARGC1B, PIK3R3, BGLAP, OTOP1, VDR, PPARA, RXRA, A0A8V0XAB0, MYO5A, TFPI, TYK2, LPIN1, MAPKAP1, PIK3R2, CTSH, PRKCZ, LOC101750560, BRD8, FOXO4, A0A8V0YJ50, RWDD1,
TUSC5, FSHR, PRKAA2, FAM107A, CRHR2, LOC107051813, ACTN2, E1BVU0, RPS6KB1, A0A8V0XX09, PAQR8, NR5A1, SOST, DENND4C, WBP2, SYAP1, DNAI1, APPL2, PCK2, GPLD1, C2CD5, LHCGR, DDX5, SOS2, GRB10,
AR, RDX, AGT, THRA, TRIM24, A0A8V0ZS15, AQP1, SSTR2, RARB, STXBP4, ESRRG, ATP1A1, RARA, PARK7, LATS1, HRAS, OSTN, FOXO1, IGF2, INSR, LOC107051846, C1orf116, CRHBP, LEP, UGCG,
NR1D1, CYP27A1, MMP2, NR1D2, TFAP4, PKLR, SFRP1, NOTCH1, PCK1, CYP24A1, THRB, MEF2C, SLC30A10, ADIPOQ, GH, INSIG2, MED1, ARID5A, TBC1D4, EPRS, NFKB1, ASIP, ENPP1, ESR1, SSTR3,
ZMIZ1, LOC772096, PRKDC, PTF1A, PTGER2, VPS54, PID1, RAB10, LGR6, KDM4C, CDK12, PARP1, REST, TMF1, NEDD4, PIK3AP1, GRB2, ADIPOR1, AGRP, BBS4, HDAC9, PAQR7, AGTR2, MKKS, HNF4beta,
KLF9, MAPK3, HNRNPU, NR3C1, CAV2, AKAP8, ABHD2, ESR2, NR4A1, PLA2G5, CPEB2, MTOR, FER, SFR1, IRS4, RAB31, BCAS3, UBR5, A0A8V0X5D3, BCAR3, SRC, ZDHHC7, LPIN2, KDM3A, GCG,
RXRG, RB1, JAK1, POU4F2, PDK4, NR5A2, SSTR1, GRB14, ADCY6, STAT5A, SOCS7, CAPN10, CYP11A1, ACTN4, STAT6, PGR, UBE3A, RAF1, PRLR, SLC5A5, NR1H3, PIM1, RHOQ, JAK2, TRH,
URI1, RXFP2, OCSTAMP, PIK3R1, DDX17, GOT1, TSHR, AGTR1, MED1L, SSTR4, WT1, GPER1, PRL, CAV1, NEUROD1, ZFP36L2, SNW1, INHBB, NR4A3, SLC25A33, ANXA1

GO term: cellular response to hormone stimulus
Any process that results in a change in state or activity of a cell (in terms of movement, secretion, enzyme production, gene expression, etc.) as a result of a hormone stimulus.
Identifier: GO:0032870
Parent terms: is a response to hormone; is a cellular response to chemical stimulus; is a cellular response to endogenous stimulus
Child terms with annotated genes: hormone-mediated signaling pathway (83); cellular response to leptin stimulus (10); cellular response to gonadotropin stimulus (5); cellular response to parathyroid hormone stimulus (3); cellular response to peptide hormone stimulus (117); cellular response to prostaglandin stimulus (5); cellular response to steroid hormone stimulus (56); cellular response to estrogen stimulus (12); cellular response to thyroid hormone stimulus (6)
